KPL-4
Homo sapiens, Harmonizome dataset Klijn et al., Nat. Biotechnol., 2015 Cell Line Gene Expression Profiles

cell line derived from breast (Klijn et al., Nat. Biotechnol., 2015)

Set type: cell line
Association: gene-cell line associations by differential expression of gene across cell lines
Measurement: gene expression by RNA-seq

High expression (1195):
RPL12, MAML1, GTF3C4, FAM120AOS, DEPDC4, SCYL2, GPR107, ZMYND19, CPT1A, LOC642852, DDX31, SART3, SURF2, TAB2, ZFP62, CACUL1, UNG, SQSTM1, BRD3OS, SET, CARNMT1, CLBA1, USP30, WASHC4, USP8,
ACTR6, ENTR1, BRWD1, NUP214, GALK2, HACD2, LRPPRC, CYRIB, BRD3, SURF1, FAM86JP, MRPS2, CMTM8, RUFY1, TOR1A, INO80, PGAP3, LOC100129534, MIA2, HSPA9, NSD1, GOLGA2, RRP1, ZBTB34, STARD3,
GOLGA4, CLGN, PWP1, WDR5, GCLM, SSNA1, RB1CC1, SAMD12, MED22, VPS26C, GRB7, TSKU, PEX11A, TRUB2, LEMD3, MRPL21, TMEM87A, TBC1D9B, RRAGB, NT5C2, TSC1, AGPAT3, REXO4, SLC19A1, C9orf78,
TKT, COQ4, UTP25, PCCB, SAPCD2, HILPDA, TMEM250, TMEM203, DBT, C2CD2, CHMP4A, ISCU, SETX, TCAP, NUBPL, PRDM4, GNL3, ALDH1L2, APOOL, SURF6, IDH1, DPH7, TTF1, TRPM7, WDR5B,
LCA5L, YBEY, BLTP3B, ATG14, CAND1, TCP10L, FBXO34, WASHC5, ZNF41, ERBB2, PXMP4, ZZZ3, TRAPPC10, FUBP3, GCLC, RXRA, RNF6, CANX, ARFGEF1, SHTN1, EMC2, AK8, LINC00963, ZNF770, RPL7A,
FAF1, FRAT2, EIF3J, CDK9, MSL1, MCM3AP-AS1, FAM86EP, NR1D2, KCTD15, EEIG1, TRNT1, CPAP, UBE2V2, SETD2, PLEKHF1, PIERCE1, CBS, CIZ1, LIAS, PPFIA1, SMAP1, ASB14, CCDC149, TMEM69, LDLRAD1,
SNHG7, PARS2, ACADM, AKR1A1, USP24, CASC3, MTERF2, RACK1, TALDO1, TOMM70, SPIDR, MMRN2, ME1, PPP1R26, U2AF1, PATJ, CERS4, ZC3H14, TATDN1, PRSS54, SOS1, C4A, HOMEZ, BBOF1, C4B,
STAC2, RMND5A, NLGN3, RAB12, DPH5, OMA1, UTP23, SATL1, C4B_2, ARL1, IQCH, SPACA9, RRP1B, LOC100294362, GCSHP3, CCDC191, NSMCE2, H19, NELFB, ARHGAP35, ACAP2, NCK1, UQCC6, CFAP410, DCAF1,
TCEA1, LOC100128077, GDPD1, PAXX, SLC29A3, ZNF773, MCCC1, SUMO3, CSNK1G1, MAT2A, APPL1, DPM2, GULP1, NEK11, LYRM2, MMUT, TMEM165, ZBTB21, EHMT1, TGIF1, WDR89, CFAP263, TSTD2, CP, GART,
ZNF410, TMEM68, ATP8A1, MCM3AP, VSIG10L, GRHL1, GSR, CFAP70, NEK4, NOPCHAP1, NFIA, SYDE2, HOMER1, ZNF148, ZNF205-AS1, ZNF12, TRIM68, MFAP3L, ZSCAN29, RNF213, BTF3L4, PPP4R3B, NAMPT, LRRC58, PGAP2,
MED1, PHEX, FBXL4, SPARCL1, SNORD24, LOC648771, CFDP1, TCEAL4, NDUFV3, SRXN1, MRNIP, SWI5, LOC728323, THAP6, TOGARAM1, JMY, FADD, TPD52L1, ASB6, DYRK1A, IGHMBP2, COX19, ZNF233, BBX, ZNF594,
PLPP2, NRARP, RASGRF1, MIR4728, CBX2, RPL36A-HNRNPH2, DARS2, SLC25A25-AS1, CYB5R5, XPOT, AP1G2, LOC100506548, LZTFL1, CDK12, GOLGA2P5, ATP13A1, UTP20, MUC20, SEC16A, USP50, ZNF419, EPHX1, COA7, MPP7, FNTA,
DLGAP1-AS1, ANAPC2, TAF1, SPG11, ZNF543, TRMT10C, ALKBH2, HNRNPH2, PANK1, GATD3, ASS1, NFYB, AMER1, FOXO3, MYL12B, NGDN, DNAJC28, AP3S2, ALDH3B2, TPRN, MIEN1, POLR1D, LTO1, PPP1R13B, RAB5A,
ODF2, TRIB3, KHNYN, ADAM17, POLR3B, SLC7A1, SLC35E1, RBSN, NUP37, MSL3B, APPL2, AHCTF1, HUWE1, ATP6V1H, CHKA, ALDH6A1, ZER1, SUGP1, RNF114, RARRES1, AGAP1, NUDT16, CDH26, DIP2A, NSMF,
NSRP1, CNBP, FHIT, NPDC1, GRAMD2A, LINC01547, AOC2, EBAG9, GOLM1, ABCA12, CDYL, OXSM, METTL6, LINC00663, C19orf48P, PEX13, MAP2K5, CFAP298, SLC25A36, RPL32P3, VAPA, PEX5, TTC8, MGST1, CDS1,
UBL3, PHGDH, ENDOV, PTGR2, SLX9, RDH12, WDR31, L2HGDH, RAB15, USP27X-DT, ACKR2, PRPF40A, SYNCRIP, NCOA3, SLTM, HDHD3, SLC25A38, DNAAF4, SPATA17, RAD21-AS1, RUVBL1, ZNF223, WDR45B, IFI30, LOC100130219,
MIR1292, AIF1L, FTL, CEPT1, CREG1, NDUFAF6, MGAT4B, DIPK2A, SLC6A9, GSK3B, DIS3L, ARFGEF3, TFB2M, RPL19, RNF139, GFM1, OPHN1, MAFG, SETD5, LATS1, NOL10, AHCYL1, GRK6, BRCC3, DDX49,
AFTPH, RAP1GAP, DHRS4, RPEL1, GOLGB1, LRRC8D, CACFD1, IARS1, HINT3, C2orf42, CNOT10, HMGN1, TIMMDC1, PCMTD1, TMC6, FAM199X, DTNB, DLGAP1-AS2, SRGAP3, MOSPD2, SMCR8, YIPF6, ZNF830, IFT43, TRIM16L,
TXLNG, EPC2, PPP6R3, UIMC1, CLINT1, DDIT3, DOP1B, TIMM9, ADCK1, ATOSA, PEX12, ASB7, SLC35A2, MCM9, AKR1C3, DNTTIP2, ZHX2, CABYR, PTCD3, NRAV, SNORA14B, WARS2, GPR179, PELI2, EIF4A3,
FAM227B, SENP6, ARRDC1, TFG, CRBN, EDF1, USP16, CLPX, GEMIN8, ZNF416, PGD, PHF3, LRSAM1, HADHB, PP2D1, ZNF205, SPRN, GSTM3, TTC41P, GCC1, TJP3, OSER1-DT, CFL1P1, UBP1, PMS2,
EIF3H, AQR, ZNF623, RLIM, EPCIP-AS1, ZBTB12, AOC3, PGBD2, SNUPN, TESMIN, ZBTB41, LOC284837, MRTFB, CORIN, MRPL3, PKD1L2, MORF4L2-AS1, DCAF10, BRWD3, EIF3E, TPCN2, EIF5, SLC11A2, SLC33A1, SNORD49B,
NCOA2, AGFG1, C9orf43, BCDIN3D-AS1, QRSL1, PRRC2B, WAC, ELF3, NQO1, TTC39B, PPP2R5E, ALDH3A2, LOC90784, RABL3, DERL1, SCAND2P, PRDX1, GALM, PKP4, NRDE2, KCTD6, ZNF263, FICD, TYW2, PPARA,
ZNF644, TSSK6, CLMN, BAG5, ORC3, RMP64, STK16, PPP1R37, NOP58, COMMD2, METAP1D, DCUN1D1, CMYA5, GOLGA5, MKRN2, TTLL5, LNX2, ARPIN-AP3S2, DDX41, DRC1, S1PR5, PECR, ZNF264, AHSA1, GPBP1L1,
MIR4720, MKNK2, TMF1, MTMR3, ZC3H10, RNF24, LOC100131347, KIAA0319, CRACR2B, ALG1L2, TMEM44-AS1, PVT1, DNAJC13, ZNF766, ZNF134, USPL1, ECE2, TET2, AARS1, BCL6, IPO7, TOR1B, TRIM41, CAMSAP1, ZNF112,
GOSR1, URI1, CFAP157, RSL1D1, SEPHS2, PDSS2, USP20, DENND11, BCL2L2, TTC17, ARHGAP44, LAMB2P1, UPF3B, ADCY5, CPT2, PFKFB1, MCM4, ZXDB, DNAAF2, PDCD10, SPPL2A, DYRK2, MTF1, ZNF740, MRPL58,
C19orf44, NECAB3, G6PD, FBXO9, FUT1, TBL1X, PRKAR2A-AS1, ZNF14, TBC1D5, ST13, ZFP41, RTF1, SDAD1, RAD23B, ETFA, ZFYVE9, ACSL1, APEX1, SIN3A, PPP2R5A, ZNF346, NMRK1, PMPCA, NKAPD1, HSP90B1,
MTA3, ARIH2, PARPBP, SELENOI, MTIF3, TMEM254, FCF1, ZNF283, GNAT2, FAM120A2P, MTUS1, LOC100507291, ZFAS1, SLC35A3, PACSIN3, FOXD2-AS1, ADSS2, PABPC3, UMPS, CMSS1, FSIP1, SMARCC1, SERINC4, PWP2, RAPGEFL1,
ZNF444, KPNA4, LONP1, OXR1, ATP7A, IARS2, STXBP3, GTF3C5, MIR761, CDK8, ZNF605, NTMT1, LIN52, ECH1, PDIK1L, PCK2, RYK, FAM86C2P, ZNF274, MTO1, THUMPD3, TMEM65, DRAM2, PANX2, HBP1,
ZNF550, TBC1D30, ZNF544, SRPRB, OCEL1, ABCA2, FAM135A, CBR1, TGS1, EXOSC5, CCDC66, BECN1, C8orf76, CPEB3, LMBRD1, EIF2AK1, PARD3B, FECH, COPS2, EPB41L1, PTCH2, RAD50, FUBP1, DPP8, TAF1B,
BCDIN3D, GATB, ZNF213, ADM2, TDG, NECTIN4, DNPEP, ALMS1P1, PHYH, LOC732360, CCDC97, CLVS1, TRIM25, ZNF79, RPS12, EPN3, GAN, RPGRIP1, NORAD, ABCC5, ZNF649, PHPT1, LOC653712, MTNAP1, ICOSLG,
HPS3, LOC100293044, NOXRED1, SH3BGR, MAGT1, LEO1, TRIB1, MTIF2, CTTN, FARSB, MFN1, SUCLG2, SMIM7, PABPC1, PMS2CL, PTPRK, MAPK6, GAS5-AS1, PAIP2B, SEC63, NTN4, FBXL14, ZNF197, TXNRD1, PNKD,
ADAMTS13, ACAD10, PDXK, GTF2H1, FRY, FANCF, ZBTB11, TRMT13, WDR53, DICER1-AS1, ZSCAN22, PIK3R3, HEXA-AS1, ANO1, TBCEL, SH3GLB2, TRIP11, N4BP3, RNF144B, TBC1D17, CDNF, USP36, FNDC8, CEBPG, ESRP1,
TRPS1, TBCK, CNST, RAB24, TMEM254-AS1, PPT1, MRPS35, ZNF329, RABGAP1, BTNL9, SLC35D4, LSG1, CFAP53, ALPK1, DKC1, TMEM150C, TRMT10A, EPB41L4B, ARHGEF3, GNPNAT1, ZNF404, TMEM186, GMPS, TSSK2, MIR423,
CCAR1, ZBTB43, NLN, RPS8, PCED1B, NEMF, RNF149, EFL1, CFAP206, PLPP3, SLC41A2, RARA, TMCC1, LRATD2, OSGIN2, ATF3, EID3, TIMM8A, EEFSEC, DCAF4, PLEKHF2, PRMT2, TOB2P1, PUS7, DNAJA3,
ZNHIT6, POR, ASXL2, BLOC1S3, PRKDC, RSPH1, ELK4, CGRRF1, ZNF514, PTGR1, HEMK1, MFAP1, RAB29, ZCWPW1, HID1, PPP4R2, SNORD36C, CSTB, RAB7A, RPP38-DT, CBX4, RBM47, MRPS22, ZNF160, ZNF75A,
MISO1, ZNF304, CCDC47, C3orf62, WDR45, RPP14, CCNJL, DCST2, KLHL31, EXPH5, WASHC2C, KIAA0753, NIF3L1, CATSPERH, UST, SPG21, IMPA2, ATRX, DLG3, OSER1, PADI2, UGDH, PARG, FOXK2, ZNF552,
TRAF2, RPL13AP5, TTLL4, SNX5, RPP38, EHHADH-AS1, ABCG5, ENOX2, GRIN1, SNX33, CBR3-AS1, CCDC30, SIAH2, ROCK1P1, MIR4750, ABCC2, SOS2, MRPL45, SERP1, RNF13, C9orf85, TMEM184A, MXI1, RAB10, PTPRU,
URB1-DT, NCBP1, RESF1, RNF103, VHL, RIOX2, SLC25A26, AHR, MXD3, MIPEPP3, VPS13B, PIERCE2, PSCA, DHX40, MRRF, PSAT1, EIF2S3, TOB1, ARHGAP12, DNAJA2, SLC38A7, SCPEP1, WDR3, FBXO30, SLC16A14,
SP1, ARMC8, RABGGTB, CCDC71, SF3B6, FAM91A1, NDOR1, ADHFE1, ABHD4, HESX1, FXR1, GPD1L, TIGD7, BSX, PUM2, RAD21, GRPEL2, SCNN1A, RAB33B, ZHX1-C8orf76, ZNF619, CTSC, UBE2G2, PFKL, AGL,
NT5DC3, RETREG2, MIR1204, SLMAP, POLR1HASP, LOC100506321, RTL10, GMPR2, ARIH1, JDP2, SRD5A3, KCTD18, ADGRF3, SPTSSA, ZNF639, USP27X, NDUFA10, CSPP1, MESP1, CDV3, AMY2B, WNT4, ACVR2B-AS1, CEP68, PIR-FIGF,
UPK2, RPL27A, DDI2, PRR15L, GAS5, TLK1, C6orf120, HLTF, DRC9, PIR, CEP20, EFCAB14-AS1, CEP63, MSL3, CFAP126, ULBP1, DIPK1B, DNAL4, HSPH1, ODF2L, TMEM38A, FAM174B, ARMC7, NUDT19, KDM5B,
THRA, OSGIN1, AFG2B, SORD, GGCX, SLC41A3, IFNAR1, NCKAP1, RMND1, UBXN2B, NUFIP2, NAA50, ZNF558, LINC01278, LOC100133286, SDHAF4, MDH1B, AGGF1, SNHG8, MIR555, HTATIP2, ZNF614, NBR2, LRP11, MID1IP1,
RNF220, STXBP5L, AAMP, MAP7, MINAR1, ARMCX5, PTPN11, RIC8B, PUDP, LRRC23, ZNF554, LGALS3, MYO9A, PSMA3-AS1, RAET1K, R3HDM2, RSRC1, MAP3K13, CCDC121, ZNF616, PCNT, RPS7, CBR3, XRRA1, SPAG17,
AKAP3, EIF3M, SENP8, GRIP1, TBC1D31, PIGP, RPL35A, ICE2, TAMM41, MTFR1, ALG3, NUDCD1, DMAC2L, ZBTB35, OTUD6B-AS1, ZNF268, SPIRE1, SCAMP1-AS1, DHRS4-AS1, PGBD4, CCDC13, SIX4, ZNF252P, LMLN, USP42,
CPSF2, RGL2, ZSCAN32, ZNF610, BCLAF3, GFPT1, SNORD89, FAM234B, KYAT3, USP40, DCUN1D4, SNX16, UCN, AASDH, CMTR2, LINC00630, TIGD2, IFT70A, SARS1, RGS9BP, B4GALT7, CUL3, CAMK2D, NR2C2AP, SAXO2,
NKRF, CDK16, RALGAPB, PRKCD, EXOSC2, GGNBP2, FNBP1, ZNF839, PAN3, IFT80, NMNAT1, KRCC1, IQCE, PDCD2, ALX3, CHMP1B, CPD, RNF185, IQANK1, TMEM182, DHTKD1, TRPM2, ZNF571-AS1, PPIP5K1, PPIL4,
APOL4, EAF1, RBM7, ZNF827, JAKMIP3, TMOD1, PLIN5, DENND6A, RABL6, RCOR2, DPH6, CREB3L4, OTUD4, CLTRN, STRIP1, HSD17B12, HERC6, PABPC1L, USP3, ANKRD12, SPOUT1, PLIN4, TBL1XR1, EIF1B-AS1, CSTF3,
ATXN7, EAPP, DTWD2, ZNF341, MACIR, USP3-AS1, LOC100507053, AKAP8, DNAJC16, FEM1B, MIOS, LINC00667, CNTD1, HSPD1, PHC3, BNIPL, CCDC91, POLR2M, TFDP2, TTC39A

Low expression (410):
RPL23AP7, COX8A, PRADC1, CKLF, CKLF-CMTM1, CFL1, TAS2R20, LOC100506753, NOTCH4, NDUFB8, NDUFB6, CMTM1, PPP1R18, NRM, NUDT13, PSMD8, RELT, NDST2, ST7-OT4, TUBB1, DBNL, LETM2, FLNA, TPGS2, LOC100652897,
SNORD125, MIR3653, PTTG1, AQP11, ZDHHC8, SMPD4, ARFRP1, FNDC5, TYMS, TYMSOS, HLA-J, PGAP6, BAD, MGC72080, TUBB, ZNF19, FAABTP, LAT2, CLASP1, MLANA, BUB1, PLB1, PLCXD2, STX2, SMG1P3,
KCP, NAALADL1, LINC01089, INPP5F, USP35, NDUFS5, SRA1, MZT2B, MT-TM, GTSE1, NNT-AS1, GPSM3, SNORD18B, CENPW, FAM89B, INO80E, NELFCD, TMED1, SLC25A35, MIR4746, SPCS2, SPC24, CKAP2L, TMEM177, ACSL4,
ZDHHC24, FRMD8, AGPAT4, TUBA1A, C20orf144, NDUFB2, PHF1, PGP, LOC284009, IFI27L2, CYB5B, NMB, RANGRF, SNORD23, NEMP2, LINC01311, NDUFB2-AS1, PROCA1, TTC16, ADORA2A-AS1, ADAMTSL4, SFXN3, UFC1, C1orf220, OSBPL7,
HLA-A, STRIP2, KIFC1, ACOT7, NDUFA5, SNAI3-AS1, ZNF785, GUK1, FAT2, ANTXR2, TEX28, UBE2S, ZNF688, NDUFA2, KAT2B, DCAF15, HLA-H, RAB1B, USP25, KMT2E-AS1, CCDC62, SH2D5, TLNRD1, TUBA1B, ZNF286B,
ORAI2, CMTM3, ENKD1, CCDC61, PIGT, MZT2A, CIAO2B, SLC2A1-DT, SH3BGRL3, MIR4263, INCENP, MAP7D1, RASAL2-AS1, MPG, MZT1, KLHL29, GPR137, PER1, NDUFA7, VMA22, MYL6, LRWD1, COXFA4, MIR4690, SFT2D2,
ZNF69, TCF7, CHCHD5, HAPLN3, RRM2, CIT, CDCA8, SPAG5, CD274, ZNF441, NUF2, ZBTB47, EHBP1L1, STAG3L3, HNRNPD, HLA-F, NBDY, KCNH4, LINC00539, APOBEC3C, ABCA17P, CCDC28B, TROAP, ARSA, ACTR1A,
SPATA6L, TP53INP2, SPC25, IZUMO4, CTNNAL1, HMGN2P46, OST4, ARL2BP, CCM2, DISP2, PHTF1, ELOB, LOC401010, ARMC5, ACER3, RTEL1-TNFRSF6B, QDPR, GPR3, ST3GAL2, CYB5R3, RTEL1, RASSF4, STRADA, SNORD37, MACF1,
SNORA48, MXRA7, MIR762, PODNL1, SLC20A1, AGBL3, AKR7L, MYLK2, RABEP2, DEPDC1B, HSD17B11, NSD2, RNASEH2C, PKMYT1, ACAP3, MIR877, TMUB1, FSCN2, RIN1, ABHD17A, SNORD5, PIN1, H2AC20, LOC81691, PHF19,
ZKSCAN3, NNT, PNCK, BCL7C, POLR2A, MT1X, APOBEC2, LOC100652758, IQUB, PPT2-EGFL8, TAOK2, FEN1, TMEM225B, ARHGDIA, SNORA57, PSMB4, MIR3651, EPB41L2, ZNF442, CSF1R, PLOD3, DCTN1, MICOS10, CHST14, CDK1,
ARHGAP33, JAZF1, C4orf46, EXOG, TPX2, BRD9, ATOX1, POC5, FADS1, HSPA13, CLN5, YWHAH-AS1, NPPA, GLYCTK, SH2B1, ATP6V0C, COL5A3, PPT2, ERCC6L2-AS1, ABHD16B, C1QTNF12, LSM5, RBX1, TAMALIN, CORO7-PAM16,
TMED4, SNORA84, AGPAT1, FAM219A, WDR62, DRAP1, NFATC1, CKAP2, KIF14, MARVELD1, IL15, DPY19L2P3, ABHD16A, TACC3, MYH7B, SELENOW, LDHAL6A, PTPRG-AS1, SEPTIN4, DLEU2, ITGAE, S100A5, KCTD17, NECTIN3, SLC26A2,
NTAN1, PDZD7, SHKBP1, USP2, LOC100286925, MOSPD3, MIR4691, CD14, CCDC181, INPP1, CAPNS1, MCTP1, CRYBB2P1, NPIPB3, FCGRT, FAXDC2, TPM3, YIF1B, SDCBP2, AQP6, TLCD3B, NDE1, SELENOH, HJURP, VAT1,
ROPN1L, CORO7, PANK4, NCAPG2, TMX4, SNORA66, TGFB1, RPP30, TP53I3, HMOX2, TEX30, KCNK7, ZBTB17, UHRF2, OGG1, GCSAM, TRAPPC1, MAP3K3, IDH3B, MFSD2A, PRC1, DCTN3, COX6A1, AURKB, ACMSD,
MRPL27, MIR647, PLSCR3, MACROD1, TMEM50A, KIF20A, GADD45GIP1, ARHGAP17, NOSTRIN, POFUT4, LCAT, BOLA3, GREP1, TNFRSF6B, CKS2, PTPRG, FADS2, PRC1-AS1, CROCCP3, SEM1, SNORD84, CAMK1, GSDMA, NCAPG, C11orf16,
SLX4, LOC100506354, MIR671, SLC12A4, CALM3, SIRPB2, SPINDOC, ANK2, SLC16A1-AS1, C11orf68, ENOSF1, TUBB3, DNAJC25, LOC653160, ADGRG2, CCNT2-AS1, NSUN5P2, BTN2A1, BIRC5, CENPI, TMEM256-PLSCR3, SELENOT, CDKN2C, TMEM109, BSCL2,
DIAPH3, BTN2A2, MIR1178, GALNT2, ZSWIM6, IGFBP6, IKZF4, TGFBR3L, RGS2, CD160
